Organism: Homo sapiens
Source: Harmonizome dataset GeneRIF Biological Term Annotations
Set type: biological term
Association: gene-biological term associations from literature-supported statements describing functions of genes
Measurement: association by literature curation

Genes (394):
ABCA1, ABCB1, ABCC5, ABL1, ACE, ACKR1, ACP1, ADAM17, ADRB2, ADRB3, AHI1, AIRE, AKT1, ALDH5A1, ALK, ALOX15, ANTXR1, ANXA5, APC, APOA1, APOBEC3A, APOBEC3G, APOC3, APOE, APOL1,
AR, AS3MT, ASAH1, ASPM, ATM, ATP7B, ATXN2, BAK1, BCL2, BCL2L1, BCL6, BCR, BDNF, BIK, BIRC5, BMP3, BMP4, BNIP3, BRAF, BRCA1, BRCA2, BSG, BUB1, C3, CAMK2G,
CAMK4, CCNE1, CCR5, CD151, CD19, CD1D, CD36, CD4, CD40LG, CD55, CD81, CD99, CDKN1A, CDKN2A, CEBPA, CFH, CLDN1, COL19A1, COL27A1, COL9A1, CPB2, CR1, CREB1, CREBBP, CRP,
CRYAB, CSF1R, CTCF, CTLA4, CTNNB1, CTSL, CTSS, CTSV, CUL2, CUL5, CXCR4, CYBA, CYBB, CYP1A2, CYP21A2, CYP2C19, CYP3A4, DAZAP1, DCLRE1C, DCT, DDIT3, DHX36, DKK1, DPP4, DRD2,
DRD3, DRD4, DROSHA, DSG1, E2F1, EDAR, EFHC2, EGFR, EGLN1, EIF1, EIF4G1, ELAVL1, ELOC, ENHO, EP300, EPAS1, EPCAM, ERAP1, ERAP2, ERBB2, ERCC1, ESR1, ESR2, EWSR1, F2,
F5, FABP6, FAS, FCAR, FCGR2B, FGFR1, FGFR2, FGFR4, FHIT, FKBP5, FLG, FLT1, FMO3, FOS, FOXP2, FTO, FUT2, G6PD, GDF15, GDF5, GFAP, GHR, GJA1, GNB3, GNRHR,
GPR33, GRAP2, GSTT1, GYPA, GZMB, HAVCR1, HBA1, HBB, HERC5, HGS, HIF1A, HLA-A, HLA-B, HLA-C, HLA-DPA1, HLA-DPB1, HLA-DRB1, HLA-E, HLA-F, HLA-G, HNF1B, HNF4A, HNRNPA1, HNRNPA2B1, HNRNPF,
HNRNPH1, HP, HPR, HRAS, HTRA1, IDH1, IGF1, IGL, IL10, IL1RN, IL23A, IL4, IL4R, IPPK, IRS1, ITGA2, ITGA6, ITGB1, JUN, KHDRBS3, KIR2DL1, KIR2DL3, KIR2DS2, KIR3DL1, KIR3DS1,
KLK3, KLRK1, KRAS, KRT10, KRT18, KRT5, LCP2, LCT, LILRA3, LILRB2, LMBR1, LMNA, LRRK2, LTF, LYN, MAD2L1, MAN1B1, MAOA, MAOB, MAPK14, MB, MBL1P, MBL2, MC1R, MCM3AP,
MCPH1, MDM2, MICA, MIF, MIR155, MIR155HG, MIR196A1, MIR205, MIR335, MIR99A, MIRLET7C, MLH1, MOK, MPL, MPO, MSTN, MTHFR, MTNR1B, MYC, MYH9, NAT1, NAT2, NBN, NEDD8, NFATC1,
NFKB1, NGFR, NLGN1, NOD2, NPPB, NR1D1, NR2E1, NR3C1, NR3C2, NR4A1, NR4A2, NR4A3, NRXN1, NUDT21, OPRM1, PAF1, PCDH11Y, PCSK1, PDGFRA, PDIA3, PDPK1, PDYN, PER2, PGR, PIN1,
PLCG2, PLP1, PML, POLH, POLL, POU5F1, PPARA, PPP2R5E, PRDX3, PRKAA1, PRKAA2, PRKCA, PRNP, PRR14, PSMB11, PTBP1, PTPN22, PTPRC, RABEP1, RABGEF1, RARA, RASA1, RBBP8, RBM4, RHCE,
RHD, RNASEL, RPL3, RRM1, RYR1, SATB1, SCML1, SCN4B, SCN5A, SEMG1, SEMG2, SERPINA2, SERPINB11, SF1, SF3B1, SKP1, SLAMF1, SLC14A1, SLC18A2, SLC22A4, SLC2A4, SLC6A4, SMAD2, SMAD3, SMARCC1,
SMN1, SMURF1, SNX27, SOAT1, SPATA16, SPI1, SQSTM1, SRC, SRD5A1, SRD5A2, STAT1, STAT2, STAT3, STAT5A, STAT5B, STK17B, TAPBP, TAS2R38, TBK1, TCF7, TERT, TGFBR2, TGM2, TH, THBS4,
TLR1, TLR2, TLR4, TLR9, TNF, TNFRSF13C, TNFRSF8, TNFSF13B, TOP2A, TP53, TP63, TP73, TRA, TRAF6, TRB, TRDV2, TRGV9, TRIB2, TRPV6, TSC22D3, TSG101, TSPO, TWIST1, TYMS, TYRP1,
U2AF1, U2AF2, UBE2C, UGT1A1, UGT2B17, UGT2B4, UGT2B7, USP9Y, VDR, VEGFA, VKORC1, VPS26A, WNT3A, WNT4, XPO1, XRCC4, YBX1, ZAP70, ZNF219

Gene list: selection
